pericentric heterochromatin
Homo sapiens, Harmonizome dataset COMPARTMENTS Text-mining Protein Localization Evidence Scores

Heterochromatin that is located adjacent to the CENP-A rich centromere 'central core' and characterized by the modified histone H3K9me3. (Gene Ontology, GO_0005721)

Set type: cellular component
Association: protein-cellular component associations from automated text-mining of biomedical literature
Measurement: association by text-mining

Genes (108):
- CENPB (centromere protein B)
- H3-3A (H3.3 histone A)
- H3-3B (H3.3 histone B)
- H3-7 (H3.7 histone (putative))
- ACTR6 (actin related protein 6)
- CBX5 (chromobox 5)
- ZWINT (ZW10 interacting kinetochore protein)
- ATRX (ATRX chromatin remodeler)
- H4C3 (H4 clustered histone 3)
- H4C1 (H4 clustered histone 1)
- H4C5 (H4 clustered histone 5)
- H4C4 (H4 clustered histone 4)
- H4C12 (H4 clustered histone 12)
- H4C9 (H4 clustered histone 9)
- H4C8 (H4 clustered histone 8)
- H4C2 (H4 clustered histone 2)
- H4C15 (H4 clustered histone 15)
- H4C11 (H4 clustered histone 11)
- H4C6 (H4 clustered histone 6)
- H4C16 (H4 histone 16)
- H4C13 (H4 clustered histone 13)
- H4C14 (H4 clustered histone 14)
- CBX3 (chromobox 3)
- DICER1 (dicer 1, ribonuclease III)
- HMGB3 (high mobility group box 3)
- CENPC (centromere protein C)
- ZNF33A (zinc finger protein 33A)
- ZFP57 (ZFP57 zinc finger protein)
- SUV39H1 (SUV39H1 histone lysine methyltransferase)
- IL5RA (interleukin 5 receptor subunit alpha)
- WDR83 (WD repeat domain 83)
- DNMT3B (DNA methyltransferase 3 beta)
- MMP15 (matrix metallopeptidase 15)
- CENPS (centromere protein S)
- ECEL1 (endothelin converting enzyme like 1)
- CHRM2 (cholinergic receptor muscarinic 2)
- DNMT3A (DNA methyltransferase 3 alpha)
- H1-7 (H1.7 linker histone)
- CENPA (centromere protein A)
- ONECUT1 (one cut homeobox 1)
- MBD1 (methyl-CpG binding domain protein 1)
- RPL15 (ribosomal protein L15)
- LRWD1 (leucine rich repeats and WD repeat domain containing 1)
- NSL1 (NSL1 component of MIS12 kinetochore complex)
- NPM2 (nucleophosmin/nucleoplasmin 2)
- RBMY1A1 (RNA binding motif protein Y-linked family 1 member A1)
- SUMO1 (small ubiquitin like modifier 1)
- AGO2 (argonaute RISC catalytic component 2)
- BACH2 (BACH transcriptional regulator 2)
- PSMB1 (proteasome 20S subunit beta 1)
- SIM2 (SIM bHLH transcription factor 2)
- RNF20 (ring finger protein 20)
- MIS12 (MIS12 kinetochore complex component)
- USP14 (ubiquitin specific peptidase 14)
- BRDT (bromodomain testis associated)
- H1-6 (H1.6 linker histone, cluster member)
- SERPINA6 (serpin family A member 6)
- TOM1 (target of myb1 membrane trafficking protein)
- CCNA1 (cyclin A1)
- SOX1 (SRY-box transcription factor 1)
- NPRL3 (NPR3 like, GATOR1 complex subunit)
- SMC1A (structural maintenance of chromosomes 1A)
- SULT2B1 (sulfotransferase family 2B member 1)
- DCLK3 (doublecortin like kinase 3)
- CENPE (centromere protein E)
- BUB1 (BUB1 mitotic checkpoint serine/threonine kinase)
- DNAH14 (dynein axonemal heavy chain 14)
- DNAH12 (dynein axonemal heavy chain 12)
- PPAT (phosphoribosyl pyrophosphate amidotransferase)
- TRIM28 (tripartite motif containing 28)
- DSE (dermatan sulfate epimerase)
- AURKB (aurora kinase B)
- DNAH5 (dynein axonemal heavy chain 5)
- TOP2A (DNA topoisomerase II alpha)
- DYNC1H1 (dynein cytoplasmic 1 heavy chain 1)
- CENPH (centromere protein H)
- NPLOC4 (NPL4 homolog, ubiquitin recognition factor)
- TRIM24 (tripartite motif containing 24)
- MECP2 (methyl-CpG binding protein 2)
- PHGDH (phosphoglycerate dehydrogenase)
- SNRPN (small nuclear ribonucleoprotein polypeptide N)
- NR3C2 (nuclear receptor subfamily 3 group C member 2)
- HAT1 (histone acetyltransferase 1)
- DNAH9 (dynein axonemal heavy chain 9)
- MACROH2A1 (macroH2A.1 histone)
- CHD1 (chromodomain helicase DNA binding protein 1)
- LRBA (LPS responsive beige-like anchor protein)
- EIF3A (eukaryotic translation initiation factor 3 subunit A)
- KNL1 (kinetochore scaffold 1)
- DNMT1 (DNA methyltransferase 1)
- BIN1 (bridging integrator 1)
- NBPF10 (NBPF member 10)
- H2AC20 (H2A clustered histone 20)
- H2AC18 (H2A clustered histone 18)
- H2AC19 (H2A clustered histone 19)
- SMARCA2 (SWI/SNF related BAF chromatin remodeling complex subunit ATPase 2)
- STC1 (stanniocalcin 1)
- BAGE2 (BAGE family member 2 (pseudogene))
- PORCN (porcupine O-acyltransferase)
- COPZ1 (coat protein complex I subunit zeta 1)
- GFER (growth factor, augmenter of liver regeneration)
- HSD3B1 (hydroxy-delta-5-steroid dehydrogenase, 3 beta- and steroid delta-isomerase 1)
- AR (androgen receptor)
- ACO2 (aconitase 2)
- M6PR (mannose-6-phosphate receptor, cation dependent)
- SMARCA4 (SWI/SNF related BAF chromatin remodeling complex subunit ATPase 4)
- DCTN1 (dynactin subunit 1)
- TUBA1A (tubulin alpha 1a)
